Organism: Homo sapiens
Source: Harmonizome dataset GTEx Tissue-Specific Aging Signatures
Set type: tissue sample
Association: gene-tissue sample associations by differential expression of gene across tissue samples
Measurement: gene expression by RNA-seq

Increased expression (250):
CLEC5A, ITGB4, PRADX, PLA1A, SLC2A4RG, ZNF766, TRGC2, GDF15, SPAAR, CLEC4E, TIPIN, FCGBP, LGALS3, WARS2-AS1, MT1F, KRTCAP2, IZUMO4, EIF4EBP3, C17orf114, CA5A, CSTB, RUFY1, IL17RC, CFI, NUPR1,
SLC25A28, RPS27L, IFITM1, FAM107A, MS4A6A, DHX58, TUT1, TMEM216, PLSCR3, GSTP1, NME4, PLIN1, ATOH8, H1-2, TRGC1, THAP7, KLF15, CDA, SHARPIN, CBY1, CP, PSME2, SENCR, C10orf105, CDC16,
CLDN5, OTOS, PHYHD1, CXCL1, PARP10, PAXX, PSTPIP1, EVA1C, SCAMP2, TXNIP, PLIN5, EPHX1, TRIP6, NECAP2, SLC52A3, AZGP1, ABHD11, IFITM3, FAM181A, TMEM150A, GTF2IRD2, HIF3A, RPL35, ACACB, COG7,
HRCT1, ZFPL1, CHST14, NPIPB6, DPP7, MOSPD3, PLAAT4, UNG, PLEKHF1, CFB, ASCC2, H2AX, PLIN4, ITPKB, HSPBAP1, BCL10, LCN10, TREX1, RRAS, MS4A4A, VENTX, CENATAC, ECI1-AS1, DERL2, XPNPEP3,
CETN3, CYP21A2, FAM167B, HLA-A, EFNB1, AQP1, SNHG19, GGT5, UHRF1, NRM, PTH1R, PRR22, CHEK1, RNF135, SERPINA3, ERMARD, C14orf93, RPL18, ZNF438, FXYD3, COXFA4L2, RPS28, EFEMP2, ABHD1, PLCD1,
IFI27, SLC43A1, PTTG1IP, RPL23AP1, TMEM219, ZNF22, GNG11, PAPSS2, SLC25A1, DHRS12, LGI4, RPS19, ZMAT5, RCC1L, ABHD4, TST, FGR, INTS14, ECSCR, DLGAP1-AS5, TNFRSF10C, CXCL3, ROBO3, ROM1, TLCD1,
MTHFSD, SLC14A1, SORBS3, HYAL2, ZFYVE21, NINJ1, MT1G, POLR2J, GMPR, PSMB8, ECI2, EDA2R, SLC3A2, UCN, RAMP2, IRF3, TSEN34, RBM42, LINC01114, IL17RB, ORAI3, AGTRAP, MT1E, APOL3, VWF,
CDC42EP5, ECI1, VSIR, CSF1, PRPF31, ECH1, PRF1, NTN5, NOSTRIN, CMTM3, CSRP2, RAVER1, USP51, DPM3, LFNG, CDK2AP2, POP5, TP53I13, RNASE4, FOXN3-AS1, LINC01411, PDCD6IP-DT, LINC00092, MDK, AP1G2-AS1,
GHRL, GBP2, RPL36, LINC00463, IL10RB, TMA7, NFKBIA, CD81, SPSB2, IRF2, SIVA1, KLRD1, GCDH, OLAH, MGST1, CASTOR1, RPL13, PPDPF, LOC105371115, SERPINF2, PGLS, CFH, ZNF603P, A4GALT, CALCOCO2,
HESX1, TERF1P7, CCND3, DBR1, BORCS8-MEF2B, GIMAP5, MT1H, RFX2, APEX2, MICALL2, PSMB8-AS1, NAGS, KCTD5, ZDHHC1, DHODH, GLI4, LOC158434, MOB3A, P2RX1, KCNG4, FAM229A, ANXA2R, CTNNAL1, MOCS1, ANG

Decreased expression (249):
BLTP2, SRD5A1, CLCN4, PLEKHB2, IDH3A, B3GALNT2, PRPS1, CCSER2, UCK2, NALCN, SAMD12, MYCBP2, PRKCZ, ATRN, AREL1, PAFAH1B1, RGS7BP, ATP9A, ZFYVE9, BEND6, NUP93, CAMSAP1, GABARAPL1, SMIM17, SLC35G1,
PLAGL1, SYT11, VKORC1L1, EHBP1, NIPA2, SUCLA2, UBQLN1, ROBO2, CALN1, DYNC1H1, MYO5A, BOLA3-DT, USP32, PPTC7, ILRUN, REPS2, BRMS1L, BECN1, KIF3C, KIF3B, SLC9B2, RIMKLA, DNAJC27, FAM168B, NDEL1,
CLTC, G3BP2, TTC3, PIK3CB, SLC30A9, OXCT1, IGFBPL1, HIVEP2, TMEM178B, SH3BP5, EPB41L1, ATP5F1B, NF1, UBE3A, ARMCX3, PPP1R12B, DYNLL2, TOMM40L, APAF1, AFG3L2, VPS13D, PCDHAC2, DYNC1I1, VLDLR-AS1, EIF4G3,
HECTD4, TRIM44, FBXO9, MTX3, SGIP1, SCN2B, DCTN2, CYRIB, BLTP3B, PLEKHM3, DMXL2, DCLK1, NCOA7, FBXL18, CALM1, LOC103344931, EIF4E3, STOX2, PPP3CB, DDHD2, MOAP1, GDPD1, NBEA, RGS8, SNCA,
ANKRD34C-AS1, TYW2, INPP4A, SRPK2, NDUFAF4, VLDLR, NYAP2, TCP11L1, BLTP1, PNMA1, TMEM183A, DUSP3, ZC3H15, EFR3B, HSP90AB3P, EOLA1, CIAO1, PCDHA4, ATP2A2, GPR158, CDKL2, ASAP2, TTC9, PCDHA1, AP3M2,
NDRG3, RNMT, SLC25A4, RTL6, STRBP, FRG1CP, NOLC1, UBXN2B, ATP5MC3, DCTN5, PITPNA, HDHD2, NOMO2, SLC12A6, ARHGAP20, ARFGEF1, PPP2R2C, ATXN7L3B, MGAT5, ZNF286A, ATXN1, DNAJC6, GNL1, HYOU1, SYNJ1,
CASK, TCAF1P1, PANX1, APBA1, CHIC1, SLC25A44, LMBR1, ANK2, B4GALT6, HSPA8, TATDN2, WDR12, ZC3H7B, ARHGEF9, ARL6, NLGN4X, RGP1, HERC2, NIPSNAP1, LINC02693, MAPK9, XPO7, STK24, CSNK2A1, METAP1,
HMG20A, RNF19B, PCMT1, SLC25A5, TRMT61B, SIAH3, MIEF1, CAB39, DLG2, RCAN2, ZNF697, RAD1, SMAP1, WDR82, STAU2, RNF39, LARGE1, GOT1, FRRS1L, HCCS, DOCK3, MGAT3, ZNF675, GPR61, NRIP3,
LRRC59, TRPC5, FAR2P3, TMEM38A, GALNT11, MTOR, PANK2, RPL7L1, PRKDC, DCTN1, CHMP3, ACACA, MEF2A, KRT222, TRIM37, FAM20B, MAPRE2, RFX5, PHKB, CHM, AKAP11, RNF123, STS, KCNH1, EIF4G2,
ANKRD11, FAM131B, ACTR10, SGTB, AGGF1, SLC4A8, FAN1, HDLBP, MLLT11, PRDM4, HACE1, SVOP, TMEM182, CYCS, LOC100505715, UQCRC2, ZNF329, GAS7, FAXC, SLC35E2B, MYH10, TMOD2, YWHAB, TASP1

Gene set: GTEx Brain 20-29 vs 70-79
aging signature described by "GTEx [Tissue] [Background Age] vs [Sample Age]" (Genotype Tissue Expression)
